# hsa-miR-4804-3p

Organism: Homo sapiens
Source: Harmonizome dataset TargetScan Predicted Nonconserved microRNA Targets
Set type: microRNA
Association: target gene-microRNA associations predicted using nonconserved miRNA seed sequences
Measurement: association by computational motif search

Genes (310):
APAF1, RBM28, SACS, GLRA3, CA13, ALDH8A1, SLFN12, SUCNR1, ARHGAP6, PARPBP, TMEM220, SH3YL1, KDM3A, ARHGAP11A, SNX6, MUC4, ZNF776, TRADD, SEC23IP, RAI14, CHORDC1, IFNA8, GAPVD1, DENND1B, LOC100132146,
NDUFB5, CDKN2C, ZNF300, COBLL1, FILIP1L, LRCH3, SLC25A33, DEK, CEP20, GTPBP8, ZDHHC15, RGS18, COL6A6, UFM1, AKR1B15, PTRHD1, PGP, IRF2BPL, CHRM2, LETM1, AMDHD1, CDH23, CD160, UQCRFS1, LACC1,
COL6A3, ACVR1C, CLCN3, VPS8, CFAP74, KIAA0408, STAT1, PASD1, MTCL3, PAIP2, PCDH15, MFF, MYEF2, FBXO30, CSF2RB, CCT6A, CD302, AS3MT, LY75-CD302, SZT2, BRCC3, UPF3B, GCLC, CTR9, ADGRF2P,
COQ8A, PIK3CG, LRIT1, MPC2, CDC20B, PDXP, TSPYL5, MON1B, FAM149B1, HSPD1, KLB, PHTF2, SAMD9, PRLR, RECQL5, TNFRSF19, CD28, LAPTM4A, SH3D19, PCDH17, CDC42SE2, DCPH1, VIP, RSBN1, HNF4G,
BEND6, NSMF, DNAJB6, OOSP2, SLC36A1, ARCN1, ENTHD1, NCOA5, FAM114A1, POP1, ATF6B, MIS12, PCMTD1, LAMP2, KCNS2, ERMP1, RET, ARID4A, RNF112, CYP2C18, MIA2, C5orf15, HOOK1, MYH10, ZNF623,
CILP, FLRT3, PCNX1, TEP1, TDP2, PSIP1, CHDH, NT5C1B, ZNF451, PDS5B, GALNT7, HTN3, PCDH18, SOD2, RERG, FBXO32, EHF, PCDH10, PRR5L, RNF122, IPPK, CDCA8, GFI1, TMPO, ATP5MC1,
LRATD2, ZNF148, ABCD2, LIMS1, LTBP1, AK3, SLC11A1, HSPA8, MTCH2, BDH2, DSTN, RCOR3, FLT1, GRIN3A, DIPK2A, SPIN1, SLC12A7, CIBAR1, SLC35F1, CC2D1B, SLC20A2, RAP2C, STATH, GINS3, TSPAN13,
ACTA1, TMEM87B, POP4, RNF14, ZZEF1, P2RY2, SLC25A21, ATP5MC3, BHMT2, TRIM26, CTSB, RAB10, HTN1, HECW1, COL4A5, PLCB1, XKRX, PANK1, ZNF264, ACOT13, UBE2D2, ACTR10, CCNY, ZBTB35, MAP3K20,
MRPL22, CEBPG, LEMD3, VPS26A, GLDN, RADX, CDH13, MET, MTPN, SFTPB, IGF2BP3, IFIT5, GOLM2, RPL31, JCAD, DNAH12, PLEKHG1, B2M, GREB1, SLITRK1, ZKSCAN7, NSUN2, ADAM22, NANOG, KMT2E,
DIP2C, SOWAHD, EIF1AX, KBTBD8, MXRA7, DDIT4L, TSHZ1, CDRT4, ZNF658, ZCCHC2, SEM1, CRLS1, FAM76B, SCEL, PPP2R2D, UBR2, FARP1, STXBP5, C8orf44-SGK3, ABCB5, RBMXL1, CCDC88C, NEK6, CCDC81, SQSTM1,
SESN1, SRSF3, NSG1, SGK3, NDUFAF5, LHFPL6, RRAGD, TNS3, TAFA3, CCL16, DOK7, KIAA1671, ELF4, GPCPD1, WIPF2, USP48, POF1B, SLC5A8, NFKBIA, ZNF286B, ZNF286A, NABP1, P2RY13, ERVFRD-1, CSN2,
SYCE1, SMNDC1, INMT, SNIP1, CLIP1, GTF2F1, GSTCD, MPHOSPH8, SEH1L, OSER1, IRAG1, POC5, LINC02694, ZSCAN32, CEPT1, TICAM2, AZIN1, PPP4R3B, ZNF510, CDC42SE1, MMGT1, CPNE4, GCSAML, KCNA6, MRPL35,
TMED7-TICAM2, SDC4, C7orf57, NT5E, CPLX4, ARL8B, SPINK2, ZFAND5, YOD1, HECW2

Link: http://www.targetscan.org/cgi-bin/targetscan/vert_70/targetscan.cgi?mirg=hsa-miR-4804-3p
